Organism: Arabidopsis thaliana
Source: Plant Cistrome DAP-seq (O'Malley et al. 2016)
Assay: DAP-seq on PCR-amplified, unmethylated leaf genomic DNA
Peaks: 562
Target rule: peak summit from 1,000 bp upstream to 200 bp downstream of the gene start

Genes with a peak near their start (224):
AT2G13440, AT2G33300, AT1G23830, EXPA12, MTHFR2, AT1G74400, AT2G45620, AT2G01023, COR47, TIM9, AT3G60730, AT1G04945, BSK7, AT4G21140, TBL43, LRS1, AT3G53170, XIB, AT2G42320, AT2G08986, AT5G63820, AT4G39795, AT1G60230, AT5G57300, AT2G33550,
AT2G16990, ATRER1C1, AT4G01400, AT3G59052, AT2G10602, AT4G01410, AT3G19630, AT3G41979, AT1G75710, MYB5, OFP12, AT2G13960, AT3G50230, SYP61, VLN3, AT1G66235, UDG4, SCO3, WOX13, MYB120, AT1G19310, FHIT, NTT, AT2G41760, AT2G01010,
AT5G42635, HD1, LHCB6, MKK5, SNRK2.5, NodGS, AT1G77680, AT1G44080, AT1G19960, AT2G01720, AT4G17760, AT3G60410, AT5G10340, ATPUP13, PGPS2, AT4G38401, CINV1, AT3G13880, ROC3, CYP71B10, AMR1, AT4G38410, SOS5, AT3G21215, CSI1,
MUR3, GH9B8, AT5G65300, AT3G29300, AGP18, MYB12, MTN1, PAO3, ERF53, AT1G14225, PAP25, Tic20-I, AT3G50140, PRHA, AT2G31940, AT1G65070, NP3, AT1G14590, GLIP6, RABA2c, GPP1, ERF11, AGF1, TAR1, CAT5,
AT3G61420, AT1G11630, HSF1, AT5G57310, AT1G36095, AT5G44585, ATS, AT3G48460, EMB1674, AT3G11591, AT1G15825, AT5G61412, AT1G55365, AT3G44950, AT3G60980, ABCB1, OPR2, AT4G30040, FRS2, AT2G01480, AT2G11462, AT4G09587, AT1G55630, AT5G54210, EMB3143,
GulLO1, PIP1A, AT4G38140, HVA22E, PRS3, AT3G09980, AT5G52970, AT3G25990, RPE, AT4G10270, AT5G38730, AFH1, AT5G01881, AT5G64710, AT1G72530, AT2G01970, AT1G71410, ATGSTF13, AT1G71000, AT1G29470, AT1G71530, ATMAP4K ALPHA1, AT1G65080, HVA22D, PRA1.G1,
AT1G01810, FTRA1, GIK, AT4G36510, AT5G67020, LEA14, RHD3, AT1G11640, AT5G23850, AT1G01471, AT2G01020, AT2G30830, HPR3, AT3G01060, DHS1, ADS2, AT1G15830, ATPD, ABCG12, AT1G36150, MGT4, AT5G02870, AT1G77880, AT1G79540, CAK4,
MSL3, EXLA2, PTAC13, AT5G01170, AT3G48550, AT4G16855, AT1G29290, PHS1, NDF5, AT4G13720, AT3G28321, AT4G38405, AT1G24148, GRX480, PRX52, AT3G19990, AT3G21781, AT5G03030, SLK1, AT1G04930, ABCG5, AT3G20390, AT5G38720, AT2G01021, AT1G32290,
AT4G09649, HAP6, AT2G01680, AT3G57540, AT3G44620, AT5G47330, AT1G74390, HXK2, AT2G34970, COL4, DPA4, HKL3, NIMIN-2, AT2G16586, AT4G36105, RGF6, ENODL16, AT2G33690, AT5G38820, AT4G26040, AT1G03520, AT1G48590, BON2, LKP2

Regulon: AT4G28140 binding targets
Family: AP2EREBP
Product: Integrase-type DNA-binding superfamily protein
GEO sample: GSM1925045
